Gene list: NFIC (part 4 of 4)
Species: Homo sapiens
Database: Harmonizome dataset ENCODE Transcription Factor Targets
Description: nuclear factor I/C (CCAAT-binding transcription factor). The protein encoded by this gene belongs to the CTF/NF-I family. These are dimeric DNA-binding proteins, and function as cellular transcription factors and as replication factors for adenovirus DNA replication. Alternatively spliced transcript variants encoding different isoforms have been described for this gene. [provided by RefSeq, Oct 2011] (NCBI Entrez Gene Database, 4782)
Link: http://www.ncbi.nlm.nih.gov/gene/4782
Set type: transcription factor
Association: target gene-transcription factor associations by binding of transcription factor near transcription start site of gene
Measurement: transcription factor DNA-binding by ChIP-seq

Genes, continued:
PNPO, PNPT1, PNRC1, PNRC2, POC1A, POC1B, POC1B-GALNT4, POC5, PODXL, POFUT1, POFUT2, POFUT3, POFUT4, POGK, POGLUT1, POGLUT2, POGLUT3, POGZ, POLA1, POLA2, POLB, POLD1, POLD3, POLD4, POLDIP2,
POLDIP3, POLE, POLE2, POLE3, POLE4, POLG, POLG2, POLH, POLI, POLK, POLL, POLM, POLQ, POLR1A, POLR1B, POLR1C, POLR1D, POLR1E, POLR1G, POLR2A, POLR2B, POLR2C, POLR2D, POLR2E, POLR2G,
POLR2H, POLR2I, POLR2J, POLR2J2, POLR2J3, POLR2J4, POLR2K, POLR2L, POLR2M, POLR3A, POLR3B, POLR3C, POLR3D, POLR3E, POLR3F, POLR3G, POLR3GL, POLR3H, POLR3K, POLRMT, POM121, POM121C, POM121L2, POMK, POMP,
POMT1, POMT2, POMZP3, PON2, POP1, POP4, POP5, POP7, POPDC2, POR, POT1, POU2AF1, POU2AF3, POU2F1, POU2F2, POU3F2, POU6F1, PP14571, PPA1, PPA2, PPAN, PPAN-P2RY11, PPARD, PPARGC1A, PPARGC1B,
PPAT, PPCDC, PPCS, PPFIA1, PPFIA3, PPFIBP1, PPFIBP2, PPHLN1, PPIA, PPIB, PPIC, PPID, PPIE, PPIF, PPIG, PPIH, PPIL1, PPIL2, PPIL3, PPIL4, PPIL6, PPL, PPM1A, PPM1B, PPM1D,
PPM1G, PPM1H, PPM1J, PPM1K, PPM1L, PPM1M, PPME1, PPOX, PPP1CA, PPP1CB, PPP1CC, PPP1R12A, PPP1R12B, PPP1R12C, PPP1R13B, PPP1R13L, PPP1R14B, PPP1R14C, PPP1R15A, PPP1R15B, PPP1R16B, PPP1R1B, PPP1R2, PPP1R21, PPP1R27,
PPP1R35, PPP1R37, PPP1R3B, PPP1R3C, PPP1R3D, PPP1R3E, PPP1R3F, PPP1R3G, PPP1R7, PPP1R8, PPP1R9A, PPP1R9B, PPP2CA, PPP2CB, PPP2R1A, PPP2R1B, PPP2R2A, PPP2R3A, PPP2R3B, PPP2R3C, PPP2R5A, PPP2R5B, PPP2R5D, PPP2R5E, PPP3CA,
PPP3CA-DT, PPP3CB, PPP3CC, PPP3R1, PPP4C, PPP4R2, PPP4R3A, PPP4R3B, PPP5C, PPP6C, PPP6R1, PPP6R2, PPP6R3, PPRC1, PPT1, PPTC7, PPWD1, PPY, PQBP1, PRADC1, PRAG1, PRAM1, PRAP1, PRC1, PRCC,
PRCP, PRDM1, PRDM10, PRDM10-DT, PRDM15, PRDM2, PRDM5, PRDM8, PRDX1, PRDX2, PRDX3, PRDX5, PRDX6, PREB, PRECSIT, PRELID1, PRELID2, PRELID3A, PRELID3B, PREP, PREPL, PREX1, PRH1-PRR4, PRICKLE1, PRICKLE4,
PRIM1, PRIM2, PRIMA1, PRIMPOL, PRKAA1, PRKAB1, PRKAB2, PRKACA, PRKACB, PRKAG1, PRKAG2, PRKAR1A, PRKAR1B, PRKAR2A, PRKAR2B, PRKCB, PRKCD, PRKCE, PRKCH, PRKCI, PRKCSH, PRKCZ, PRKD1, PRKD2, PRKDC,
PRKN, PRKRA, PRKRIP1, PRL, PRLR, PRM1, PRM3, PRMT1, PRMT2, PRMT2IP, PRMT3, PRMT5, PRMT6, PRMT7, PRMT9, PRND, PRNP, PROB1, PROC, PROCA1, PRODH2, PROM2, PRORP, PRORSD1P, PROS1,
PROSER1, PROSER3, PROX1, PROZ, PRP4K, PRPF18, PRPF19, PRPF3, PRPF31, PRPF38A, PRPF38B, PRPF39, PRPF4, PRPF40A, PRPF40B, PRPF6, PRPF8, PRPSAP1, PRPSAP2, PRR11, PRR12, PRR13, PRR14, PRR14L, PRR15,
PRR15L, PRR16, PRR18, PRR19, PRR34, PRR35, PRR7, PRRC2C, PRRG2, PRRG4, PRRT2, PRRT3, PRRT4, PRSS1, PRSS12, PRSS22, PRSS27, PRSS30P, PRSS36, PRSS8, PRTFDC1, PRTG, PRUNE1, PRUNE2, PRXL2A,
PRXL2B, PSAP, PSAT1, PSCA, PSD, PSD3, PSD4, PSEN1, PSEN2, PSENEN, PSIP1, PSKH1, PSMA1, PSMA2, PSMA3, PSMA3-AS1, PSMA4, PSMA5, PSMA6, PSMA7, PSMB1, PSMB10, PSMB2, PSMB3, PSMB4,
PSMB5, PSMB6, PSMB7, PSMB8, PSMC1, PSMC2, PSMC3, PSMC3IP, PSMC4, PSMC5, PSMC6, PSMD1, PSMD11, PSMD12, PSMD13, PSMD14, PSMD2, PSMD3, PSMD4, PSMD5, PSMD6, PSMD7, PSMD8, PSMD9, PSME1,
PSME2, PSME3, PSME3IP1, PSME4, PSMG1, PSMG3, PSMG4, PSORS1C2, PSPC1, PSPH, PSRC1, PSTK, PSTPIP2, PTAR1, PTBP1, PTBP2, PTBP3, PTCD1, PTCD2, PTCD3, PTCH2, PTDSS1, PTDSS2, PTEN, PTER,
PTGDR2, PTGDS, PTGER2, PTGER3, PTGES, PTGES2, PTGES3, PTGFRN, PTGIR, PTGR1, PTGR2, PTGS2, PTK2, PTK2B, PTK6, PTK7, PTMA, PTMS, PTOV1, PTP4A1, PTP4A2, PTPA, PTPDC1, PTPN1, PTPN11,
PTPN12, PTPN13, PTPN14, PTPN18, PTPN2, PTPN22, PTPN23, PTPN3, PTPN4, PTPN6, PTPN7, PTPN9, PTPRC, PTPRCAP, PTPRG, PTPRH, PTPRJ, PTPRK, PTRH1, PTRH2, PTRHD1, PTS, PTTG1IP, PTTG2, PTX3,
PUDP, PUF60, PUM1, PUM3, PURA, PURB, PURG, PUS1, PUS10, PUS3, PUS7, PUS7L, PUSL1, PVALEF, PVR, PVRIG, PVT1, PWP1, PWP2, PWWP2A, PXDC1, PXDN, PXK, PXMP2, PXMP4,
PXN, PXT1, PYCARD, PYCR1, PYCR2, PYCR3, PYGB, PYGL, PYGO2, PYROXD1, PYROXD2, QARS, QDPR, QKI, QNG1, QPCTL, QPRT, QRICH1, QRSL1, QSER1, QSOX1, QSOX2, QTGAL, QTMAN, QTRT1,
QTRT2, R3HCC1, R3HCC1L, R3HDM1, RAB10, RAB11A, RAB11B, RAB11FIP1, RAB11FIP2, RAB11FIP3, RAB11FIP5, RAB12, RAB13, RAB14, RAB17, RAB18, RAB1A, RAB1B, RAB20, RAB21, RAB23, RAB24, RAB25, RAB26, RAB27A,
RAB28, RAB29, RAB2A, RAB2B, RAB30, RAB32, RAB33A, RAB33B, RAB34, RAB35, RAB37, RAB38, RAB3A, RAB3C, RAB3GAP1, RAB3GAP2, RAB3IP, RAB40C, RAB42, RAB43, RAB4A, RAB4B, RAB4B-EGLN2, RAB5A, RAB5B,
RAB5C, RAB5IF, RAB6A, RAB6B, RAB7A, RAB8A, RAB8B, RABAC1, RABEP2, RABEPK, RABGAP1, RABGAP1L, RABGEF1, RABGGTA, RABGGTB, RABIF, RABL2A, RABL2B, RABL3, RAC1, RAC2, RACGAP1, RACK1, RAD1, RAD17,
RAD18, RAD21, RAD21-AS1, RAD21L1, RAD23A, RAD23B, RAD50, RAD51, RAD51AP1, RAD51B, RAD51C, RAD51D, RAD51L3-RFFL, RAD52, RAD54B, RAD54L, RAD9A, RAD9B, RADIL, RAE1, RAET1E, RAET1G, RAET1K, RAET1L, RAF1,
RAI1, RAI14, RALA, RALB, RALBP1, RALGAPA1, RALGAPA2, RALGAPB, RALGDS, RALGPS1, RALGPS2, RALY, RAMAC, RAMP1, RAN, RANBP1, RANBP10, RANBP17, RANBP2, RANBP3, RANBP6, RANBP9, RANGAP1, RANGRF, RAP1A,
RAP1B, RAP1GAP, RAP1GDS1, RAP2A, RAP2B, RAP2C, RAPGEF1, RAPGEF3, RAPGEF5, RAPGEF6, RAPGEFL1, RAPH1, RARA, RARB, RARG, RARRES2, RARS1, RARS2, RASA1, RASA2, RASA3, RASA4, RASA4CP, RASAL1, RASAL3,
RASEF, RASGEF1B, RASGRP3, RASGRP4, RASIP1, RASL10A, RASL10B, RASL11B, RASSF1, RASSF10, RASSF3, RASSF5, RASSF7, RASSF8, RASSF9, RAVER1, RB1, RB1CC1, RBAK, RBAK-RBAKDN, RBBP4, RBBP5, RBBP6, RBBP8, RBBP8NL,
RBBP9, RBCK1, RBFA, RBFOX2, RBIS, RBKS, RBL1, RBL2, RBM12, RBM12B, RBM12B-AS1, RBM14, RBM14-RBM4, RBM15, RBM15B, RBM17, RBM18, RBM19, RBM20, RBM22, RBM23, RBM25, RBM26, RBM26-AS1, RBM27,
RBM28, RBM3, RBM33, RBM34, RBM38, RBM39, RBM4, RBM42, RBM43, RBM45, RBM47, RBM48, RBM4B, RBM5, RBM6, RBM7, RBM8A, RBMS1, RBMS3, RBMX, RBMXL1, RBP1, RBP2, RBP4, RBP5,
RBPJ, RBPMS, RBSN, RBX1, RC3H2, RCAN1, RCBTB1, RCBTB2, RCC1, RCC2, RCCD1, RCE1, RCHY1, RCL1, RCN1, RCN2, RCOR1, RCOR2, RCOR3, RCSD1, RDH10, RDH11, RDH13, RDH14, RDH5,
RDX, REC8, RECQL, RECQL4, RECQL5, REEP3, REEP4, REEP5, REEP6, REL, RELA, RELCH, RELL1, RELL2, RELT, REM1, REM2, REP15, REPIN1, REPS1, RER1, RERE, RESF1, RETREG2, RETREG3,
RETSAT, REV1, REV3L, REX1BD, REXO1, REXO2, REXO4, RFC1, RFC2, RFC3, RFC4, RFC5, RFESD, RFFL, RFK, RFNG, RFT1, RFTN1, RFWD3, RFX1, RFX2, RFX3, RFX5, RFX7, RFXANK,
RGL1, RGL2, RGMB, RGN, RGP1, RGPD5, RGPD8, RGS1, RGS10, RGS14, RGS16, RGS5, RGS6, RGS9, RGS9BP, RHBDD1, RHBDD2, RHBDD3, RHBDF1, RHBDF2, RHBDL1, RHBDL2, RHBDL3, RHBG, RHEB,
RHEBL1, RHEX, RHNO1, RHOA, RHOB, RHOBTB1, RHOBTB2, RHOBTB3, RHOC, RHOD, RHOF, RHOG, RHOH, RHOJ, RHOQ, RHOT1, RHOT2, RHOU, RHOV, RHPN2, RIBC1, RIBC2, RIC1, RIC8A, RIC8B,
RICTOR, RIDA, RIF1, RIGI, RILP, RILPL1, RILPL2, RIMOC1, RIMS4, RIN1, RIN2, RIN3, RING1, RINL, RINT1, RIOK1, RIOK2, RIOK3, RIOX1, RIOX2, RIPK2, RIPK4, RIPOR1, RIPOR2, RIPOR3,
RIT1, RITA1, RLF, RLIG1, RLIM, RLN1, RLN2, RMC1, RMDN1, RMDN3, RMI1, RMI2, RMND1, RMND5A, RMND5B, RMP64, RMRP, RNASE10, RNASE2, RNASE4, RNASE6, RNASEH1, RNASEH2A, RNASEH2B, RNASEH2C,
RNASEK, RNASEK-C17orf49, RNASEL, RNASET2, RND1, RND2, RND3, RNF10, RNF103, RNF103-CHMP3, RNF11, RNF111, RNF113A, RNF114, RNF115, RNF121, RNF122, RNF123, RNF125, RNF126, RNF128, RNF13, RNF130, RNF135, RNF138,
RNF138P1, RNF139, RNF141, RNF144A, RNF144B, RNF145, RNF146, RNF149, RNF151, RNF166, RNF167, RNF168, RNF169, RNF170, RNF181, RNF185, RNF186, RNF187, RNF19A, RNF19B, RNF20, RNF207, RNF208, RNF213, RNF214,
RNF216, RNF216P1, RNF220, RNF222, RNF223, RNF224, RNF24, RNF25, RNF26, RNF31, RNF32, RNF32-DT, RNF34, RNF38, RNF39, RNF4, RNF40, RNF41, RNF43, RNF44, RNF5P1, RNF6, RNF7, RNF8, RNFT1,
RNFT2, RNGTT, RNH1, RNLS, RNMT, RNPC3, RNPEP, RNPEPL1, RNPS1, RNU11, RNU12, RNU4ATAC, RNU6ATAC, ROBO4, ROCK2, ROGDI, ROM1, ROMO1, ROR1, RORC, RP9P, RPA1, RPA2, RPA3, RPAIN,
RPAP1, RPAP2, RPAP3, RPE, RPF1, RPF2, RPGRIP1L, RPH3AL, RPIA, RPL10, RPL10A, RPL11, RPL12, RPL13, RPL13A, RPL13AP20, RPL13AP5, RPL14, RPL15, RPL17, RPL17-C18orf32, RPL18, RPL18A, RPL19, RPL21,
RPL21P28, RPL22, RPL22L1, RPL23, RPL23A, RPL23AP53, RPL23AP7, RPL24, RPL26, RPL26L1, RPL27, RPL27A, RPL28, RPL29, RPL3, RPL30, RPL31, RPL32, RPL32P3, RPL34, RPL35, RPL35A, RPL36, RPL36A, RPL36A-HNRNPH2,
RPL36AL, RPL37, RPL37A, RPL38, RPL39, RPL39L, RPL4, RPL41, RPL5, RPL6, RPL7, RPL7A, RPL7L1, RPL8, RPL9, RPLP0, RPLP1, RPLP2, RPN1, RPN2, RPP14, RPP25L, RPP30, RPP38, RPP38-DT,
RPP40, RPPH1, RPRD1A, RPRD1B, RPRD2, RPRM, RPRML, RPS10, RPS10-NUDT3, RPS11, RPS12, RPS13, RPS14, RPS15, RPS15A, RPS16, RPS17, RPS19, RPS19BP1, RPS2, RPS20, RPS21, RPS23, RPS24, RPS25,
RPS26, RPS27, RPS27A, RPS27L, RPS28, RPS29, RPS3, RPS3A, RPS4X, RPS4Y1, RPS5, RPS6, RPS6KA1, RPS6KA3, RPS6KA4, RPS6KA5, RPS6KB1, RPS6KB2, RPS6KC1, RPS7, RPS8, RPS9, RPSA, RPSA2, RPSAP52,
RPTOR, RPUSD1, RPUSD2, RPUSD3, RPUSD4, RRAD, RRAGA, RRAGB, RRAGC, RRAS, RRBP1, RREB1, RRM1, RRM2, RRM2B, RRN3, RRN3P1, RRN3P2, RRN3P3, RRP1, RRP12, RRP15, RRP1B, RRP36, RRP7A,
RRP8, RRP9, RRS1, RSAD1, RSBN1, RSBN1L, RSF1, RSL1D1, RSL24D1, RSPH3, RSPH6A, RSPRY1, RSRC1, RSRC2, RSRP1, RSU1, RTBDN, RTCA, RTEL1, RTEL1-TNFRSF6B, RTF1, RTF2, RTKN, RTKN2, RTL10,
RTL8B, RTN3, RTN4, RTN4IP1, RTN4RL1, RTN4RL2, RTP4, RTRAF, RTTN, RUBCN, RUBCNL, RUFY1, RUFY2, RUFY3, RUMY1, RUMY2, RUMY4, RUNDC1, RUNDC3B, RUNX1, RUNX1T1, RUNX2, RUNX3, RUSC1, RUSC1-AS1,
RUSC2, RUSF1, RUVBL1, RUVBL2, RWDD1, RWDD2A, RWDD2B, RWDD3, RWDD4, RXFP4, RYBP, RYK, S100A1, S100A10, S100A11, S100A13, S100A14, S100A16, S100A2, S100A3, S100A4, S100A6, S100A7A, S100P, S100PBP,
S1PR1, S1PR2, S1PR4, SAA1, SAA2, SAA2-SAA4, SAA4, SAAL1, SAC3D1, SACK1A, SACK1B, SACK1D, SACK1E, SACK1G, SACM1L, SAE1, SAFB, SAFB2, SALL1, SAMD1, SAMD10, SAMD11, SAMD12, SAMD12-AS1, SAMD4A,
SAMD4B, SAMD8, SAMD9, SAMD9L, SAMHD1, SAMM50, SAMSN1, SAMTOR, SANBR, SAP130, SAP18, SAP30, SAP30BP, SAP30L, SAR1A, SAR1B, SARAF, SARDH, SARM1, SARNP, SARS1, SARS2, SART1, SART3, SASH1,
SASH3, SASS6, SAT1, SAT2, SAV1, SAXO2, SAXO4, SAXO6, SAYSD1, SBDS, SBDSP1, SBF1, SBF2, SBK3, SBNO2, SC5D, SCAF1, SCAF11, SCAF4, SCAF8, SCAI, SCAMP1, SCAMP2, SCAMP3, SCAMP4,
SCAND1, SCAND2P, SCAP, SCARA3, SCARA5, SCARB1, SCARB2, SCARF1, SCARNA13, SCARNA16, SCARNA17, SCARNA2, SCARNA27, SCCPDH, SCD, SCD5, SCEL, SCFD1, SCFD2, SCGB1C1, SCGB1D2, SCGB2A1, SCGB3A1, SCIMP, SCLT1,
SCLY, SCMH1, SCML1, SCN4A, SCN4B, SCN8A, SCN9A, SCNM1, SCNN1A, SCNN1D, SCNN1G, SCO1, SCO2, SCRIB, SCRN1, SCRN2, SCRN3, SCRT2, SCT, SCYL2, SCYL3, SDAD1, SDC1, SDC2, SDC4,
SDCBP, SDCBP2, SDCCAG8, SDE2, SDF2, SDF2L1, SDF4, SDHA, SDHAF1, SDHAF2, SDHAF3, SDHAF4, SDHAP1, SDHAP3, SDHB, SDHC, SDHD, SDK1, SDR39U1, SDS, SDSL, SEC11A, SEC11C, SEC13, SEC14L1,
SEC14L2, SEC14L4, SEC14L5, SEC16A, SEC16B, SEC22A, SEC22B, SEC22C, SEC23A, SEC23B, SEC23IP, SEC24A, SEC24B, SEC24B-AS1, SEC24C, SEC24D, SEC31A, SEC61A1, SEC61A2, SEC61B, SEC61G, SEC62, SEC63, SECISBP2, SECISBP2L,
SECTM1, SEH1L, SEL1L, SEL1L3, SELENBP1, SELENOF, SELENOH, SELENOI, SELENOK, SELENOM, SELENOO, SELENOP, SELENOT, SELENOW, SELPLG, SEM1, SEMA3B, SEMA3C, SEMA4A, SEMA4B, SEMA4C, SEMA4D, SEMA4F, SEMA4G, SEMA6A,
SEMA7A, SENP1, SENP2, SENP3, SENP3-EIF4A1, SENP5, SENP6, SENP7, SEPHS1, SEPHS2, SEPSECS, SEPTIN1, SEPTIN10, SEPTIN11, SEPTIN2, SEPTIN6, SEPTIN7, SEPTIN7P2, SEPTIN7P9, SEPTIN8, SEPTIN9, SERAC1, SERBP1, SERF1A, SERF1B,
SERF2, SERF2-C15ORF63, SERGEF, SERHL, SERHL2, SERINC1, SERINC3, SERINC4, SERINC5, SERP1, SERPINA1, SERPINA10, SERPINA11, SERPINA12, SERPINA3, SERPINA5, SERPINA6, SERPINA7, SERPINB1, SERPINB2, SERPINB6, SERPINB8, SERPINB9, SERPINC1, SERPIND1,
SERPINE1, SERPINF1, SERPINF2, SERPINH1, SERPINI1, SERTAD1, SERTAD2, SERTAD3, SERTAD4, SERTAD4-AS1, SESN1, SESN2, SESN3, SESTD1, SET, SETBP1, SETD1A, SETD1B, SETD2, SETD3, SETD4, SETD5, SETD6, SETD7, SETD9,
SETDB1, SETDB2, SETMAR, SETX, SEZ6L2, SF1, SF3A1, SF3A2, SF3A3, SF3B1, SF3B2, SF3B3, SF3B4, SF3B5, SF3B6, SFI1, SFMBT1, SFMBT2, SFN, SFPQ, SFR1, SFRP4, SFSWAP, SFT2D1, SFT2D2,
SFT2D3, SFTPC, SFTPD, SFXN1, SFXN2, SFXN3, SFXN4, SFXN5, SGCD, SGCE, SGF29, SGK1, SGK2, SGMS1, SGMS2, SGO1, SGO2, SGPL1, SGPP1, SGPP2, SGSH, SGSM1, SGSM2, SGSM3, SGTA,
SGTB, SH2B1, SH2B2, SH2B3, SH2D2A, SH2D3A, SH2D3C, SH2D4A, SH2D5, SH2D7, SH3BGRL, SH3BGRL2, SH3BGRL3, SH3BP2, SH3BP5L, SH3D19, SH3GL1, SH3GL2, SH3GLB1, SH3GLB2, SH3PXD2A, SH3RF1, SH3RF2, SH3TC1, SH3YL1,
SHARPIN, SHB, SHBG, SHC1, SHC2, SHC3, SHC4, SHCBP1, SHF, SHFL, SHISA3, SHISA8, SHISA9, SHKBP1, SHLD1, SHLD2, SHMT1, SHMT2, SHOC2, SHPK, SHPRH, SHQ1, SHROOM1, SHROOM3, SHTN1,
SIAH1, SIAH2, SIDT1, SIDT2, SIGIRR, SIGLEC10, SIGLEC14, SIGLEC5, SIGMAR1, SIK1, SIK2, SIK3, SIKE1, SIL1, SIM2, SIN3A, SINHCAF, SIPA1, SIPA1L3, SIRAL1, SIRAL2, SIRPA, SIRPB1, SIRPG, SIRT1,
SIRT2, SIRT3, SIRT4, SIRT5, SIRT6, SIRT7, SIT1, SIVA1, SIX2, SIX4, SIX5, SKA1, SKA2, SKA3, SKAP2, SKI, SKIDA1, SKIL, SKP1, SKP2, SLA2, SLAIN1, SLAIN2, SLAMF1, SLAMF6,
SLAMF7, SLAMF8, SLBP, SLC10A2, SLC10A3, SLC10A5, SLC10A7, SLC11A2, SLC12A2, SLC12A4, SLC12A7, SLC12A8, SLC12A9, SLC13A5, SLC15A1, SLC15A2, SLC15A3, SLC15A4, SLC16A1, SLC16A10, SLC16A11, SLC16A13, SLC16A14, SLC16A3, SLC16A5,
SLC16A6, SLC17A1, SLC17A2, SLC17A3, SLC17A5, SLC17A9, SLC18B1, SLC19A1, SLC19A2, SLC19A3, SLC1A1, SLC1A3, SLC1A4, SLC1A5, SLC20A1, SLC20A2, SLC22A10, SLC22A24, SLC22A3, SLC22A31, SLC22A4, SLC22A5, SLC22A7, SLC22A8, SLC22A9,
SLC23A1, SLC25A1, SLC25A10, SLC25A11, SLC25A12, SLC25A13, SLC25A15, SLC25A16, SLC25A17, SLC25A19, SLC25A20, SLC25A21, SLC25A22, SLC25A23, SLC25A24, SLC25A25, SLC25A27, SLC25A28, SLC25A29, SLC25A3, SLC25A30, SLC25A32, SLC25A33, SLC25A35, SLC25A36,
SLC25A37, SLC25A38, SLC25A39, SLC25A4, SLC25A40, SLC25A42, SLC25A44, SLC25A45, SLC25A46, SLC25A51, SLC25A53, SLC25A6, SLC26A1, SLC26A11, SLC26A2, SLC26A4, SLC26A6, SLC26A7, SLC27A1, SLC27A3, SLC27A4, SLC27A5, SLC29A1, SLC29A2, SLC29A3,
SLC29A4, SLC2A1, SLC2A10, SLC2A11, SLC2A2, SLC2A3, SLC2A4, SLC2A4RG, SLC2A5, SLC2A6, SLC2A8, SLC30A1, SLC30A10, SLC30A3, SLC30A4, SLC30A5, SLC30A6, SLC30A7, SLC30A9, SLC31A1, SLC31A2, SLC33A1, SLC33A2, SLC34A2, SLC34A3,
SLC35A1, SLC35A2, SLC35A3, SLC35A4, SLC35A5, SLC35B1, SLC35B2, SLC35B3, SLC35B4, SLC35C1, SLC35D1, SLC35D2, SLC35E1, SLC35E2A, SLC35E2B, SLC35E3, SLC35E4, SLC35F2, SLC35F4, SLC35F5, SLC35F6, SLC35G1, SLC35G2, SLC35G6, SLC35H1,
SLC36A1, SLC37A3, SLC37A4, SLC38A1, SLC38A10, SLC38A2, SLC38A3, SLC38A5, SLC38A6, SLC38A7, SLC38A9, SLC39A1, SLC39A10, SLC39A11, SLC39A13, SLC39A14, SLC39A3, SLC39A4, SLC39A5, SLC39A6, SLC39A8, SLC39A9, SLC3A2, SLC41A1, SLC41A2,
SLC41A3, SLC43A1, SLC43A3, SLC44A1, SLC44A2, SLC44A3, SLC45A2, SLC45A4, SLC46A1, SLC46A2, SLC47A1, SLC47A2, SLC49A4, SLC4A1AP, SLC4A2, SLC4A8, SLC50A1, SLC51A, SLC51B, SLC52A2, SLC5A1, SLC5A11, SLC5A3, SLC5A5, SLC5A6,
SLC5A9, SLC60A2, SLC61A1, SLC66A1LP, SLC66A2, SLC66A3, SLC67A1, SLC67A1-AS, SLC67A2, SLC6A12, SLC6A16, SLC6A6, SLC6A9, SLC71A1, SLC71A2, SLC71A3P, SLC75A1, SLC7A1, SLC7A10, SLC7A11, SLC7A2, SLC7A4, SLC7A5, SLC7A5P1, SLC7A5P2,
SLC7A6, SLC7A6OS, SLC7A7, SLC9A1, SLC9A2, SLC9A3, SLC9A3-OT1, SLC9A8, SLC9A9, SLC9B1, SLC9B2, SLCO1B3, SLCO2A1, SLCO2B1, SLCO4A1, SLCO4C1, SLEAR, SLF1, SLF2, SLFN11, SLFN12, SLFN12L, SLFN13, SLFN5, SLIRP,
SLIRP-OT1, SLIT2, SLIT2-IT1, SLIT3, SLITRK5, SLITRK6, SLMAP, SLMO2-ATP5E, SLPI, SLTM, SLU7, SLX1A, SLX1A-SULT1A3, SLX1B, SLX1B-SULT1A4, SLX4, SLX4IP, SLX9, SMA4, SMAD1, SMAD2, SMAD3, SMAD4, SMAD5, SMAD5-AS1,
SMAD6, SMAD7, SMAD9, SMAP1, SMAP2, SMARCA1, SMARCA2, SMARCA4, SMARCA5, SMARCAD1, SMARCAL1, SMARCB1, SMARCC1, SMARCC2, SMARCD1, SMARCD2, SMARCE1, SMC1A, SMC1B, SMC2, SMC3, SMC4, SMC5, SMC6, SMCHD1,
SMCO4, SMCR8, SMDT1, SMG1, SMG5, SMG6, SMG7, SMG7-AS1, SMG8, SMG9, SMIM10, SMIM11, SMIM12, SMIM13, SMIM14, SMIM15, SMIM19, SMIM20, SMIM26, SMIM29, SMIM3, SMIM5, SMIM7, SMIM8, SMN1,
SMN2, SMNDC1, SMPD1, SMPD2, SMPD3, SMPD4, SMPDL3A, SMPDL3B, SMS, SMTN, SMU1, SMURF1, SMURF2, SMYD1, SMYD2, SMYD4, SMYD5, SNAI1, SNAP23, SNAP25, SNAP29, SNAP47, SNAPC2, SNAPC3, SNAPC4,
SNAPC5, SNAPIN, SND1, SNF8, SNHG1, SNHG10, SNHG11, SNHG12, SNHG15, SNHG20, SNHG28, SNHG29, SNHG3, SNHG32, SNHG4, SNHG5, SNHG6, SNHG7, SNHG8, SNHG9, SNIP1, SNN, SNORA10, SNORA11B, SNORA12,
SNORA13, SNORA14B, SNORA16A, SNORA17A, SNORA17B, SNORA21, SNORA24, SNORA25, SNORA26, SNORA31, SNORA32, SNORA33, SNORA37, SNORA3A, SNORA44, SNORA48, SNORA50C, SNORA52, SNORA55, SNORA57, SNORA6, SNORA60, SNORA61, SNORA64, SNORA67,
SNORA70, SNORA70F, SNORA71D, SNORA71E, SNORA78, SNORA7A, SNORA80B, SNORA84, SNORA9, SNORC, SNORD100, SNORD101, SNORD103C, SNORD104, SNORD105, SNORD105B, SNORD110, SNORD111B, SNORD12, SNORD124, SNORD12B, SNORD12C, SNORD15A, SNORD16, SNORD17,
SNORD18A, SNORD1A, SNORD1B, SNORD1C, SNORD2, SNORD22, SNORD24, SNORD25, SNORD26, SNORD27, SNORD28, SNORD29, SNORD30, SNORD31, SNORD34, SNORD35A, SNORD35B, SNORD36A, SNORD36B, SNORD36C, SNORD42A, SNORD42B, SNORD43, SNORD44, SNORD45A,
SNORD45C, SNORD46, SNORD47, SNORD48, SNORD49A, SNORD49B, SNORD4A, SNORD4B, SNORD50A, SNORD50B, SNORD52, SNORD54, SNORD55, SNORD56B, SNORD57, SNORD58A, SNORD58B, SNORD58C, SNORD59A, SNORD60, SNORD61, SNORD63, SNORD65, SNORD68, SNORD70,
SNORD72, SNORD74, SNORD75, SNORD76, SNORD77, SNORD79, SNORD80, SNORD81, SNORD87, SNORD89, SNORD93, SNORD95, SNORD96A, SNORD97, SNORD99, SNRK, SNRNP200, SNRNP25, SNRNP27, SNRNP35, SNRNP40, SNRNP48, SNRNP70, SNRPA, SNRPA1,
SNRPB, SNRPB2, SNRPC, SNRPD1, SNRPD2, SNRPD3, SNRPE, SNRPF, SNRPG, SNTB1, SNTB2, SNU13, SNUPN, SNURF, SNW1, SNX1, SNX11, SNX13, SNX14, SNX15, SNX16, SNX17, SNX18, SNX19, SNX2,
SNX21, SNX22, SNX25, SNX27, SNX29, SNX3, SNX30, SNX33, SNX4, SNX5, SNX6, SNX7, SNX8, SNX9, SOAT1, SOAT2, SOCS1, SOCS2, SOCS3, SOCS4, SOCS5, SOCS7, SOD1, SOD2, SOD3,
SON, SORBS1, SORBS3, SORCS2, SORD, SORL1, SORT1, SOS1, SOS2, SOST, SOWAHC, SOWAHD, SOX12, SOX13, SOX17, SOX18, SOX4, SOX9, SP1, SP100, SP110, SP140, SP140L, SP2, SP3,
SP4, SP5, SPA17, SPACA5, SPACA9, SPACDR, SPAG1, SPAG16, SPAG4, SPAG5, SPAG5-AS1, SPAG6, SPAG7, SPAG8, SPAG9, SPARC, SPART-AS1, SPAST, SPATA13, SPATA17, SPATA18, SPATA2, SPATA20, SPATA24, SPATA2L,
SPATA32, SPATA33, SPATA4, SPATA6L, SPATA7, SPATC1, SPATC1L, SPATS2, SPATS2L, SPC24, SPC25, SPCS1, SPCS2, SPCS3, SPDL1, SPDYE8, SPECC1, SPECC1L, SPEF1, SPEF2, SPEN, SPEN-AS1, SPG11, SPG21, SPG7,
SPHK1, SPHK2, SPIB, SPICE1, SPIDR, SPIN1, SPIN4, SPINK13, SPINT1, SPINT2, SPIRE2, SPMIP5, SPN, SPNS1, SPNS2, SPOCD1, SPOP, SPOPL, SPOUT1, SPP1, SPPL2A, SPPL2B, SPPL3, SPR, SPRED1,
SPRED2, SPRING1, SPRTN, SPRY1, SPRY2, SPRY4, SPRYD3, SPRYD4, SPRYD7, SPSB1, SPSB2, SPSB3, SPTAN1, SPTBN1, SPTBN2, SPTBN5, SPTLC1, SPTLC2, SPTLC3, SPTSSA, SPTY2D1, SPX, SQLE, SQOR, SQSTM1,
SRA1, SRARP, SRBD1, SRC, SRCAP, SRCIN1, SRD5A1, SRD5A3, SREBF1, SREBF2, SREK1, SREK1IP1, SRF, SRFBP1, SRGAP1, SRGN, SRI, SRM, SRMS, SRP14, SRP19, SRP54, SRP68, SRP72, SRP9,
SRPK1, SRPRA, SRPX2, SRR, SRRD, SRRM1, SRRM2, SRRM3, SRRT, SRSF1, SRSF10, SRSF11, SRSF2, SRSF3, SRSF4, SRSF5, SRSF6, SRSF7, SRSF8, SRSF9, SRXN1, SS18, SS18L1, SS18L2, SSB,
SSBP1, SSBP2, SSBP3, SSC4D, SSH2, SSH3, SSNA1, SSPN, SSR1, SSR2, SSR3, SSR4P1, SSRP1, SSU72, SSUH2, SSX2IP, ST13, ST20, ST20-AS1, ST20-MTHFS, ST3GAL1, ST3GAL2, ST3GAL3, ST3GAL5, ST3GAL6,
ST6GAL1, ST6GAL2, ST6GALNAC2, ST6GALNAC3, ST6GALNAC4, ST7, ST7-AS1, ST7-OT4, ST7L, ST8SIA4, STAB2, STAG1, STAG2, STAG3L1, STAG3L2, STAG3L3, STAG3L4, STAM, STAM2, STAMBP, STAMBPL1, STAP1, STAP2, STARD10, STARD3,
STARD3NL, STARD4, STARD7, STARD9, STAT1, STAT2, STAT3, STAT4, STAT5A, STAT5B, STAT6, STAU1, STAU2, STBD1, STC2, STEAP1, STEAP2, STEAP3, STEEP1, STIL, STIM1, STIM2, STIP1, STK10, STK11IP,
STK16, STK17A, STK17B, STK24, STK25, STK26, STK3, STK33, STK35, STK36, STK38, STK38L, STK39, STK4, STK40, STKLD1, STMN1, STMN3, STMP1, STN1, STOM, STOML1, STOML2, STOX1, STPG1,
STPG2, STRA13, STRA6, STRADA, STRADB, STRAP, STRBP, STRIP1, STRIP2, STRN, STRN3, STT3A, STT3B, STUB1, STX10, STX11, STX12, STX16, STX16-NPEPL1, STX17, STX18, STX19, STX1A, STX2, STX3,
STX4, STX5, STX6, STX7, STX8, STXBP2, STXBP3, STXBP4, STXBP5, STXBP5L, STXBP6, STYK1, STYXL1, STYXL2, SUB1, SUCLG1, SUCLG2, SUCNR1, SUCO, SUDS3, SUFU, SUGCT, SUGP1, SUGP2, SUGT1,
SUGT1P3, SULT1A2, SULT1C2, SULT1E1, SULT2A1, SULT2B1, SUMF1, SUMF2, SUMO1, SUMO2, SUMO3, SUN1, SUN2, SUN5, SUOX, SUPT16H, SUPT20H, SUPT3H, SUPT4H1, SUPT5H, SUPT6H, SUPT7L, SUPV3L1, SURF1, SURF2,
SURF4, SURF6, SUSD1, SUSD2, SUSD3, SUV39H2, SUZ12, SUZ12P1, SV2A, SV2B, SVBP, SVEP1, SVIL, SVIP, SVOP, SWAP70, SWI5, SWSAP1, TASL, TASOR, TASOR2, TCIM, TEDC1, TEDC2, TENT2,
TENT4A, TENT4B, TENT5A, TENT5B, TENT5C, TEPSIN, TESMIN, THAP12, TIMCC, TIMM29, TLCD3A, TLCD3B, TLE5, TLNRD1, TMEM121B, TMEM131L, TMEM250, TMEM266, TMEM267, TMEM268, TMEM273, TMEM277P, TMEM94, TMT1A, TMT1B,
TNFRSF10A-DT, TOGARAM1, TOGARAM2, TOP6BL, TRAPPC14, TRIR, TRMO, TSLIG2, TSLIG3A, TSLIG3B, TSLIG3C, TSPOAP1, TWNK, UQCC4, UQCC5, UQCC6, USF3, UTP25, UTP4, VCF1, VCF2, VEGFD, VIRMA, VMA22, VPS26C,
VPS35L, VPS50, VSIR, WASHC2A, WASHC2C, WASHC3, WASHC4, WASHC5, WDCP, WHRN, XTBD1, YJU2, YJU2B, YWHAH-AS1, ZBED11, ZBED8L, ZFTRAF1, ZNF22-AS1, ZNG1A, ZNG1B, ZNG1C, ZNG1E, ZNG1F, ZNRD2
